KATOIII STOMACH
Homo sapiens, Enrichr library Cancer Cell Line Encyclopedia

Set type: genes highly expressed in a cancer cell line relative to other lines
Resource: https://portals.broadinstitute.org/ccle/home

Genes (116):
- KCNK15 (potassium two pore domain channel subfamily K member 15)
- LOC100506405 (uncharacterized LOC100506405)
- CHST4 (carbohydrate sulfotransferase 4)
- SYT13 (synaptotagmin 13)
- LOC100507162
- IYD (iodotyrosine deiodinase)
- LOC283688
- LOC100506047
- CTSE (cathepsin E)
- TRIM15 (tripartite motif containing 15)
- UBXN10 (UBX domain protein 10)
- CEACAM1 (CEA cell adhesion molecule 1)
- ODAM (odontogenic, ameloblast associated)
- PSAPL1 (prosaposin like 1)
- ZNF503-AS1 (ZNF503 antisense RNA 1)
- ESAM (endothelial cell adhesion molecule)
- CEACAM5 (CEA cell adhesion molecule 5)
- KLK7 (kallikrein related peptidase 7)
- PTPRH (protein tyrosine phosphatase receptor type H)
- TMC7 (transmembrane channel like 7)
- CATSPERZ (catsper channel auxiliary subunit zeta)
- LOC100505839
- KRT6B (keratin 6B)
- BTBD16 (BTB domain containing 16)
- ANO1 (anoctamin 1)
- SLC19A3 (solute carrier family 19 member 3)
- CLDN18 (claudin 18)
- CCK (cholecystokinin)
- MAGEC1 (MAGE family member C1)
- CYP1A2 (cytochrome P450 family 1 subfamily A member 2)
- SLC26A9 (solute carrier family 26 member 9)
- ST6GALNAC1 (ST6 N-acetylgalactosaminide alpha-2,6-sialyltransferase 1)
- SLC6A14 (solute carrier family 6 member 14)
- DHDH (dihydrodiol dehydrogenase)
- OBP2B (odorant binding protein 2B)
- PRSS3P2 (PRSS3 pseudogene 2)
- LOC100289255
- IL1RN (interleukin 1 receptor antagonist)
- KLK11 (kallikrein related peptidase 11)
- MAGEB18 (MAGE family member B18)
- CPED1 (cadherin like and PC-esterase domain containing 1)
- TEKT5 (tektin 5)
- CLDN23 (claudin 23)
- CLRN3 (clarin 3)
- PHF2P1 (PHD finger protein 2 pseudogene 1)
- ELF5 (E74 like ETS transcription factor 5)
- ADRA2A (adrenoceptor alpha 2A)
- CYP2W1 (cytochrome P450 family 2 subfamily W member 1)
- SMPX (small muscle protein X-linked)
- RBP4 (retinol binding protein 4)
- TMPRSS5 (transmembrane serine protease 5)
- PF4 (platelet factor 4)
- AGR3 (anterior gradient 3, protein disulphide isomerase family member)
- NOXO1 (NADPH oxidase organizer 1)
- SULT2B1 (sulfotransferase family 2B member 1)
- TFF2 (trefoil factor 2)
- EFNB1 (ephrin B1)
- PLAAT5 (phospholipase A and acyltransferase 5)
- NT5DC4 (5'-nucleotidase domain containing 4)
- IL22RA1 (interleukin 22 receptor subunit alpha 1)
- LGALS4 (galectin 4)
- TRAV9-2 (T cell receptor alpha variable 9-2)
- FUT2 (fucosyltransferase 2 (H blood group))
- MUC13 (mucin 13, cell surface associated)
- CTNNB1 (catenin beta 1)
- KRT13 (keratin 13)
- PIWIL1 (piwi like RNA-mediated gene silencing 1)
- AQP5 (aquaporin 5)
- ABHD11 (abhydrolase domain containing 11)
- POU2F3 (POU class 2 homeobox 3)
- MUC17 (mucin 17, cell surface associated)
- GIPC2 (GIPC PDZ domain containing family member 2)
- ZNF479 (zinc finger protein 479)
- TIRAP (TIR domain containing adaptor protein)
- TLDC2 (TBC/LysM-associated domain containing 2)
- LOC93432
- CXCL5 (C-X-C motif chemokine ligand 5)
- SLC6A20 (solute carrier family 6 member 20)
- EDA (ectodysplasin A)
- PF4V1 (platelet factor 4 variant 1)
- OR6W1P (olfactory receptor family 6 subfamily W member 1 pseudogene)
- MUCL3 (mucin like 3)
- TPRXL (tetrapeptide repeat homeobox like (pseudogene))
- CHRNE (cholinergic receptor nicotinic epsilon subunit)
- DGCR11 (DiGeorge syndrome critical region gene 11)
- LINC00479 (long independently transcribed non-coding RNA 479)
- ST3GAL4 (ST3 beta-galactoside alpha-2,3-sialyltransferase 4)
- LOC100505644
- ZNF81 (zinc finger protein 81)
- SACK1E (scaffolding CK1 anchoring protein E)
- LOC100505565
- SLC7A4 (solute carrier family 7 member 4)
- LOC100652856
- CLDN9 (claudin 9)
- EEPD1 (endonuclease/exonuclease/phosphatase family domain containing 1)
- SLC10A2 (solute carrier family 10 member 2)
- OR51B5 (olfactory receptor family 51 subfamily B member 5)
- PLAAT2 (phospholipase A and acyltransferase 2)
- CIMIP2C (ciliary microtubule inner protein 2C)
- LOC100127888
- FA2H (fatty acid 2-hydroxylase)
- FGFR2 (fibroblast growth factor receptor 2)
- LOC100128893
- CLCN1 (chloride voltage-gated channel 1)
- SPNS2 (SPNS lysolipid transporter 2, sphingosine-1-phosphate)
- SPTSSB (serine palmitoyltransferase small subunit B)
- LOC731779
- CYP1A1 (cytochrome P450 family 1 subfamily A member 1)
- LMTK3 (lemur tail kinase 3)
- PPP1R1B (protein phosphatase 1 regulatory inhibitor subunit 1B)
- LOC100505729
- KCNE3 (potassium voltage-gated channel subfamily E regulatory subunit 3)
- OBP2A (odorant binding protein 2A)
- GJB1 (gap junction protein beta 1)
- ABHD12B (abhydrolase domain containing 12B)
- ALDH1L1 (aldehyde dehydrogenase 1 family member L1)
